GO term: neurotrophin receptor activity
Species: Macaca mulatta
Database: Gene Ontology annotations
Description: Combining with a neurotrophin, any of a family of growth factors that prevent apoptosis in neurons and promote nerve growth, and transmitting the signal to initiate a change in cell activity.
Identifier: GO:0005030
Parent terms: is a signaling receptor activity
Child terms with annotated genes: nerve growth factor receptor activity (1); brain-derived neurotrophic factor receptor activity (1)
Aspect: molecular function
Evidence codes: IBA biological aspect of ancestor; IEA electronic annotation

Genes annotated directly (3):
- NTRK3 (neurotrophic receptor tyrosine kinase 3): enables, IEA; IBA
- NTRK1 (neurotrophic receptor tyrosine kinase 1): enables, IEA; IBA
- NTRK2 (neurotrophic receptor tyrosine kinase 2): enables, IEA
